Organism: Caenorhabditis elegans
Source: Alliance of Genome Resources disease annotations
Evidence codes: IEA electronic annotation

Associated genes (10):
- cwn-1 (Protein Wnt-1): implicated via orthology, IEA based on WNT7A (Hsa)
- unc-30 (Homeobox domain-containing protein;Homeobox protein unc-30): implicated via orthology, IEA based on PITX1 (Hsa), Pitx1 (Mmu)
- vha-7 (V-type proton ATPase 116 kDa subunit a 4): implicated via orthology, IEA based on Tcirg1 (Mmu)
- tra-1 (Sex-determining transformer protein 1): marker via orthology, IEA based on Gli3 (Rno)
- eif-4A3 (RNA helicase): implicated via orthology, IEA based on EIF4A3 (Hsa)
- fln-1 (Calponin-homology (CH) domain-containing protein;FiLamiN (actin binding protein) homolog): implicated via orthology, IEA based on FLNB (Hsa)
- ztf-14 (C2H2-type domain-containing protein): marker via orthology, IEA based on Gli3 (Rno)
- php-3 (Homeobox protein php-3): implicated via orthology, IEA based on HOXD12 (Hsa)
- F33D11.10 (RNA helicase): implicated via orthology, IEA based on EIF4A3 (Hsa)
- unc-32 (V-type proton ATPase 116 kDa subunit a 1): implicated via orthology, IEA based on Tcirg1 (Mmu)

Further genes annotated to more specific terms (2):
- rbm-5 (RNA-binding protein 5)
- pezo-1 (Piezo-type mechanosensitive ion channel component 1)

Disease: clubfoot
A bone development disease where one or both are inclined inwards, axially rotated outwards, and pointing downwards with concomitant soft tissue abnormalities.
Identifier: DOID:11836
Synonyms: CCF; clubfeet; Congenital Clubfeet; Congenital Clubfoot; congenital clubfoot with or without deficiency of long bones and/or mirror-image polydactyly; congenital equinovarus
Parent terms: is a bone development disease; is a Talipes
Child terms with annotated genes: distal arthrogryposis type 3 (1); TARP syndrome (1)
